# hepatorenal syndrome

Organism: Mus musculus
Source: Alliance of Genome Resources disease annotations
Evidence codes: IEA electronic annotation

An acute kidney failure that is characterized by severe renal vasoconstriction.

Associated genes (2):
- Tlr4 (toll-like receptor 4): marker via orthology, IEA based on Tlr4 (Rno)
- Tnf (tumor necrosis factor): marker via orthology, IEA based on Tnf (Rno)

Identifier: DOID:11823
Parent terms: is a syndrome; is a acute kidney failure; is a liver disease
